Okur-Chung neurodevelopmental syndrome
Homo sapiens, GenCC gene-disease validity submissions

Identifier: MONDO:0014893

Genes (1):
- CSNK2A1 (casein kinase 2 alpha 1): strong (autosomal dominant, Ambry Genetics); definitive (autosomal dominant, Illumina) PMID:17954558 PMID:27048600; strong (autosomal dominant, Labcorp Genetics (formerly Invitae)) PMID:27048600 PMID:28725024; definitive (autosomal dominant, G2P) PMID:27048600 PMID:28725024
